# positive regulation of mitochondrial membrane permeability involved in apoptotic process (GO:1902110)

Organism: Mus musculus
Source: miEAA, GO Annotations indirect mature

microRNAs (39):
mmu-miR-106b-5p, mmu-miR-10a-5p, mmu-miR-1188-5p, mmu-miR-17-5p, mmu-miR-1941-5p, mmu-miR-19b-3p, mmu-miR-1b-5p, mmu-miR-23a-3p, mmu-miR-24-3p, mmu-miR-26a-5p, mmu-miR-27a-3p, mmu-miR-29b-3p, mmu-miR-301b-3p, mmu-miR-3071-5p, mmu-miR-329-3p, mmu-miR-338-5p, mmu-miR-344-3p, mmu-miR-344c-3p, mmu-miR-362-3p, mmu-miR-377-3p, mmu-miR-425-5p, mmu-miR-451a, mmu-miR-466d-5p, mmu-miR-466f-3p, mmu-miR-466i-3p,
mmu-miR-466i-5p, mmu-miR-466k, mmu-miR-466l-5p, mmu-miR-466m-3p, mmu-miR-466o-3p, mmu-miR-466q, mmu-miR-467a-5p, mmu-miR-500-3p, mmu-miR-501-3p, mmu-miR-541-5p, mmu-miR-654-3p, mmu-miR-758-3p, mmu-miR-878-5p, mmu-miR-9-5p
